FRG1 (Homo sapiens): relations recorded in curated interaction databases

FRG1 interacts with CAND1 (IntAct/BioGRID) [PMID 21145461]; CENPA (BioGRID) [PMID 34079125]; CFAP418 (IntAct) [PMID 36233334]; CFTR (IntAct) [PMID 31324722]; COIL (BioGRID) [PMID 34079125]; CWC22 (IntAct/BioGRID) [PMID 22365833]; DDA1 (BioGRID) [PMID 37689310]; DDRGK1 (BioGRID) [PMID 32807901]; EFTUD2 (BioGRID) [PMID 28515276]; EP300 (BioGRID) [PMID 33742100]; ESR1 (IntAct/BioGRID) [PMID 31527615]; ESR2 (BioGRID) [PMID 29509190]; EXOSC8 (IntAct/BioGRID) [PMID 25416956]; EZH2 (BioGRID) [PMID 27634302]; FZR1 (BioGRID) [PMID 33306668]; GNMT (IntAct/BioGRID) [PMID 32296183]; H2BC10 (IntAct/BioGRID) [PMID 25281560, 34079125]; H2BC4 (IntAct/BioGRID) [PMID 25281560, 34079125]; H2BC6 (IntAct/BioGRID) [PMID 25281560, 34079125]; H2BC7 (IntAct/BioGRID) [PMID 25281560, 34079125]; H2BC8 (IntAct/BioGRID) [PMID 25281560, 34079125]; H3-3A (BioGRID) [PMID 36089195]; H3-3B (BioGRID) [PMID 36089195]; H3C1 (IntAct/BioGRID) [PMID 29568061, 36089195]; H3C10 (IntAct/BioGRID) [PMID 29568061, 36089195].
FRG1 interacts with H3C11 (IntAct/BioGRID) [PMID 29568061, 36089195]; H3C12 (IntAct/BioGRID) [PMID 29568061, 36089195]; H3C2 (IntAct/BioGRID) [PMID 29568061, 36089195]; H3C3 (IntAct/BioGRID) [PMID 29568061, 36089195]; H3C4 (IntAct/BioGRID) [PMID 29568061, 36089195]; H3C6 (IntAct/BioGRID) [PMID 29568061, 36089195]; H3C7 (IntAct/BioGRID) [PMID 29568061, 36089195]; H3C8 (IntAct/BioGRID) [PMID 29568061, 36089195]; H4C1 (BioGRID) [PMID 30804502]; H4C11 (BioGRID) [PMID 30804502]; H4C12 (BioGRID) [PMID 30804502]; H4C13 (BioGRID) [PMID 30804502]; H4C14 (BioGRID) [PMID 30804502]; H4C15 (BioGRID) [PMID 30804502]; H4C16 (BioGRID) [PMID 30804502]; H4C2 (BioGRID) [PMID 30804502]; H4C3 (BioGRID) [PMID 30804502]; H4C4 (BioGRID) [PMID 30804502]; H4C5 (BioGRID) [PMID 30804502]; H4C6 (BioGRID) [PMID 30804502]; H4C8 (BioGRID) [PMID 30804502]; H4C9 (BioGRID) [PMID 30804502]; HECW2 (BioGRID) [PMID 24163370]; HEY1 (BioGRID) [PMID 27129302]; HNF4A (BIND) [PMID 14988562].
FRG1 interacts with JUN (IntAct) [PMID 25609649]; KRT40 (IntAct/BioGRID) [PMID 25416956]; LARP7 (BioGRID) [PMID 29845934]; LIN28A (IntAct) [PMID 34816099]; LRRK2 (IntAct) [PMID 31046837]; LZTS2 (IntAct/BioGRID) [PMID 25416956]; MAPT (IntAct) [PMID 35063084]; MEPCE (BioGRID) [PMID 29845934]; MKI67 (IntAct/BioGRID) [PMID 26949251]; MRTFB (BioGRID) [PMID 35831314]; MYC (BioGRID) [PMID 35013218, 36424410]; MYCN (BioGRID) [PMID 35013218]; NR2C2 (BioGRID) [PMID 30463901]; NUP43 (BioGRID) [PMID 37689310]; PLEKHA4 (BioGRID) [PMID 31091453]; PTBP3 (IntAct) [PMID 22575643]; RAF1 (BioGRID) [PMID 36244648]; RBBP5 (BioGRID) [PMID 37689310]; RBPMS (IntAct/BioGRID) [PMID 21516116]; RNF8 (BioGRID) [PMID 35831895]; RPL31 (BioGRID) [PMID 34079125]; SART3 (IntAct/BioGRID) [PMID 19615732]; SNRNP70 (BioGRID) [PMID 29802200]; TIGD4 (BioGRID) [PMID 34133714]; TIPARP (BioGRID) [PMID 35439318].
FRG1 interacts with UBE2O (BioGRID) [PMID 26186194]; ZNF330 (BioGRID) [PMID 34079125]; ZRANB1 (BioGRID) [PMID 35944360].
FRG1 is in a complex with ALYREF (CORUM) [PMID 11991638]; AQR (CORUM) [PMID 11991638]; CACTIN (CORUM) [PMID 11991638]; CDC40 (CORUM) [PMID 11991638]; CDC5L (CORUM) [PMID 11991638]; CRNKL1 (CORUM) [PMID 11991638]; CWC15 (CORUM) [PMID 11991638]; CWC22 (CORUM) [PMID 11991638]; CWC27 (CORUM) [PMID 11991638]; DDX23 (CORUM) [PMID 11991638]; DDX41 (CORUM) [PMID 11991638]; DDX5 (CORUM) [PMID 11991638]; DHX35 (CORUM) [PMID 11991638]; DHX38 (CORUM) [PMID 11991638]; DHX8 (CORUM) [PMID 11991638]; EFTUD2 (CORUM) [PMID 11991638]; EIF4A3 (CORUM) [PMID 11991638]; ESS2 (CORUM) [PMID 11991638]; GPATCH1 (CORUM) [PMID 11991638]; HNRNPA1 (CORUM) [PMID 11991638]; HNRNPA2B1 (CORUM) [PMID 11991638]; HNRNPA3 (CORUM) [PMID 11991638]; HNRNPC (CORUM) [PMID 11991638]; HNRNPF (CORUM) [PMID 11991638]; HNRNPH1 (CORUM) [PMID 11991638].
FRG1 is in a complex with HNRNPK (CORUM) [PMID 11991638]; HNRNPM (CORUM) [PMID 11991638]; HNRNPR (CORUM) [PMID 11991638]; HNRNPU (CORUM) [PMID 11991638]; ISY1 (CORUM) [PMID 11991638]; LSM2 (CORUM) [PMID 11991638]; LSM3 (CORUM) [PMID 11991638]; MAGOH (CORUM) [PMID 11991638]; MTREX (CORUM) [PMID 11991638]; PABPC1 (CORUM) [PMID 11991638]; PLRG1 (CORUM) [PMID 11991638]; PNN (CORUM) [PMID 11991638]; PPIE (CORUM) [PMID 11991638]; PPIL1 (CORUM) [PMID 11991638]; PPIL3 (CORUM) [PMID 11991638]; PPWD1 (CORUM) [PMID 11991638]; PRP4K (CORUM) [PMID 11991638]; PRPF19 (CORUM) [PMID 11991638]; PRPF6 (CORUM) [PMID 11991638]; PRPF8 (CORUM) [PMID 11991638]; RALY (CORUM) [PMID 11991638]; RBM22 (CORUM) [PMID 11991638]; RBM8A (CORUM) [PMID 11991638]; RBMX (CORUM) [PMID 11991638]; SART1 (CORUM) [PMID 11991638].
FRG1 is in a complex with SF3A1 (CORUM) [PMID 11991638]; SF3A2 (CORUM) [PMID 11991638]; SF3A3 (CORUM) [PMID 11991638]; SF3B1 (CORUM) [PMID 11991638]; SF3B2 (CORUM) [PMID 11991638]; SF3B3 (CORUM) [PMID 11991638]; SLU7 (CORUM) [PMID 11991638]; SNRNP200 (CORUM) [PMID 11991638]; SNRNP40 (CORUM) [PMID 11991638]; SNRPA1 (CORUM) [PMID 11991638]; SNRPB (CORUM) [PMID 11991638]; SNRPB2 (CORUM) [PMID 11991638]; SNRPD1 (CORUM) [PMID 11991638]; SNRPD2 (CORUM) [PMID 11991638]; SNRPD3 (CORUM) [PMID 11991638]; SNRPE (CORUM) [PMID 11991638]; SNRPF (CORUM) [PMID 11991638]; SNRPG (CORUM) [PMID 11991638]; SNW1 (CORUM) [PMID 11991638]; SRRM1 (CORUM) [PMID 11991638]; SRRM2 (CORUM) [PMID 11991638]; SRSF1 (CORUM) [PMID 11991638]; SYF2 (CORUM) [PMID 11991638]; SYNCRIP (CORUM) [PMID 11991638]; TFIP11 (CORUM) [PMID 11991638].
FRG1 is in a complex with U2AF1 (CORUM) [PMID 11991638]; WDR83 (CORUM) [PMID 11991638]; XAB2 (CORUM) [PMID 11991638]; ZCCHC8 (CORUM) [PMID 11991638].